# CCCUGAG

Organism: Homo sapiens
Source: miEAA, miRBase Seed family mature

microRNAs (3):
- hsa-miR-125a-5p
- hsa-miR-125b-5p
- hsa-miR-4319
